# GO0006906 vesicle fusion

Organism: Rattus norvegicus
Source: miEAA, miRWalk GO mature

microRNAs (3):
rno-miR-29b-3p rno-miR-29c-3p rno-miR-29a-3p
